DUS3L human tf ARCHS4 coexpression
Homo sapiens, Enrichr library ARCHS4 TFs Coexp

Set type: genes whose expression correlates most with the named gene across public RNA-seq samples
Resource: http://amp.pharm.mssm.edu/archs4

Genes (299):
LAS1L, KHSRP, FASTK, U2AF2, MLST8, TRMT1, XAB2, MEN1, SLC35H1, INO80E, NELFB, MRPL38, MGAT2, THOP1, PRPF31, PHB2, PFN1, MCM7, PRCC, PPP1R35, IGHJ2P, RRP1, PRELID1, SLC75A1, DRAP1,
TUFM, TRIM28, IPO4, RRP9, PFKL, IRF2BP1, POLD1, CLEC11A, SGTA, EXOSC4, KATNB1, STOML2, NUDC, LAGE3, CNTROB, UNC13D, MYBBP1A, MRPS2, TSPAN32, ARHGDIA, CHERP, MRPL28, PIM3, RHOT2, DPP7,
HGH1, CPSF1, PRMT1, PKN1, RNH1, SMARCD2, MAPKAPK3, INTS1, SAFB, TELO2, CLUH, COPE, SETD1A, PRPF6, KIF22, FAM30B, HSF1, ATXN2L, RBM14, MAD1L1, EWSR1, ATP13A1, IFRD2, MRPL12, ADISSP,
RPS2P5, LSM4, SSNA1, SART1, DHX37, SKIC2, CCDC85B, MTA2, UBALD1, GNA15, ATAD3A, CYC1, SCAND1, SPNS3, RRP7A, EMD, RPS6KA4, SLC38A10, FAM174C, HMG20B, ZNF787, RALY, NR1H2, RPS2, CLN6,
RPUSD1, NCAPH2, PKN3, SLC39A3, METTL26, PRPF19, DUS1L, RECQL4, POLRMT, SPSB3, E2F1, ISOC2, C1QBP, SUMO3, HLX, VPS51, ALYREF, EIF3B, RPL18, ARMC5, ARMH1, CTU2, E2F4, HGS, ULK3,
SRM, TOMM40, USP5, GADD45GIP1, ARMC6, NCLN, CLCN7, ZNF598, BOP1, TP53I13, RNF220, ZFP36L2, AP5Z1, CIZ1, ARL6IP4, MCM2, PRR22, SLC17A9, DCAF15, FUS, GRWD1, CSK, CENPT, UBE2S, TAF6L,
TOP1MT, ADA, FERMT3, SMPD4, MAZ, FAM30C, AK2, SF3B4, HNRNPM, NDUFV1, MPG, SDF4, TRAP1, REEP4, SNRPA, LMAN2, WDR18, TRABD, LIMD2, PAXX, SHARPIN, PPP1CA, RANBP1, SHKBP1, H1-10,
APRT, KLF16, EEF1D, RPL29, THAP7, RNF126, OAZ1, ZNF672, DNPEP, MBD3, BCKDK, PPP4C, EIF5A, CLASRP, DAZAP1, IMPDH1, ARF5, E4F1, EML3, CCDC86, PRSS57, PA2G4, GTF2H4, POLR2E, IRAK1,
CCDC124, DDX56, NDOR1, DOK3, FPGS, CAPN15, TRMT2A, SLC25A10, DDX39A, MRPL4, HHEX, ANAPC2, VARS1, LMNB2, FUT7, SPINK2, NRROS, SLC52A2, TSSC4, AURKAIP1, ADRM1, ABHD16B, PPAN-P2RY11, TALDO1, ILF3,
MACROH2A1, DGKZ, POLD2, ARHGAP4, NOP53, GPS1, TMEM259, PTBP1, HNRNPL, HNRNPAB, DDX54, DOHH, NENF, TRMT61A, MCM5, C1QTNF4, JTB, CHTF18, INKA1, HDAC10, AKAP17A, CNPPD1, FARSA, NAPRT, CFL1,
NFE2, XRCC3, MAF1, PSMD3, WDR5, PKMYT1, REXO1, SRSF9, RNF40, CYBA, NOC4L, FAAP100, RNPS1, PTGES2, CNPY3, THOC6, TBL3, RPL8, SRRT, PUF60, PYCR2, SNRNP70, KEAP1, GTPBP6, IDH2,
PPP6R1, STUB1, GTF3C5, SRSF2, TMUB1, SLC25A6, CDC37, EIF3G, SF3A2, NLE1, NOC2L, NUP210, SNRPB, H2AX, RAVER1, EDC4, TTLL12, CDT1, MRPS34, YDJC, PES1, WDR46, JMJD4, PPAN
